GO term: nucleoside triphosphate diphosphatase activity
Species: Pseudomonas aeruginosa PAO1
Database: Gene Ontology annotations
Description: Catalysis of the reaction: a nucleoside triphosphate + H2O = a nucleotide + H+ + diphosphate.
Identifier: GO:0047429
Synonyms: nucleoside-triphosphate diphosphatase activity; nucleoside-triphosphate diphosphohydrolase activity; nucleoside-triphosphate pyrophosphatase activity
Parent terms: is a pyrophosphatase activity
Child terms with annotated genes: dUTP diphosphatase activity (1); 8-oxo-7,8-dihydroguanosine triphosphate pyrophosphatase activity (1); 8-oxo-7,8-dihydrodeoxyguanosine triphosphate pyrophosphatase activity (1); dITP diphosphatase activity (1); dTTP diphosphatase activity (1); ITP diphosphatase activity (1); UTP diphosphatase activity (1); XTP diphosphatase activity (1); ATP diphosphatase activity (1)
Aspect: molecular function
Evidence codes: IBA biological aspect of ancestor; IEA electronic annotation

Genes annotated directly (5):
- PA0387 (non-canonical purine NTP pyrophosphatase): enables, IEA
- PA0935 (nucleoside triphosphate pyrophosphohydrolase): enables, IEA; IBA
- PA2972 (hypothetical protein): enables, IEA; IBA
- PA4478 (hypothetical protein): enables, IEA; IBA
- PA4789 (hypothetical protein): enables, IEA

Further genes annotated to more specific terms (2):
- dut (deoxyuridine 5'-triphosphate nucleotidohydrolase)
- PA4400 (hypothetical protein)
